# Prrx1 (paired related homeobox 1)

Organism: Mus musculus
Source: DoRothEA, low-confidence levels D and E
Confidence scale: A (highest, curated) to E (lowest, predicted from motifs or co-expression)

Confidence E, positive mode of regulation (1031):
Osbpl9, Hsd11b1, Ddx3y, Synrg, Nrp2, Slco1a5, Islr, Tex101, Stmn3, Chadl, Mycn, Slco3a1, Chrm5, Hyal1, Tshz2, Tmem11, Btbd3, Chn2, Reln, Dpy19l1, Ankdd1a, Cd276, Plxnc1, Cdkl4, Alpk2,
Col6a2, Kctd12, Coxfa4l2, Fgf18, Mbd2, Muc15, Ufm1, Il33, Nrp1, Frmd6, Adgrl3, Sirpb1c, Adamts3, Cacna1c, Erg, Fgf7, Ifi208, Ifitm7, Prex2, Neto2, Fat1, Fam114a1, Ppfia2, Ackr3, Cd209a,
Abcb4, Cpxm2, Fez2, Ndufaf7, Sgcd, Bmp4, Zpbp, Eif5a2, Tspan18, Dipk2b, Spred1, Fgl1, Trim12a, Calhm2, Dnah12, Igf1, Tmem260, D630003M21Rik, Ptpra, Nt5e, Palld, Ifitm6, Sel1l3, Sstr3, Antxr1,
Mlip, Prr16, Nemf, Thbs2, Syde1, Apol9a, Podn, Fgfr1, Pitpnb, Fbn1, Gucy1a2, Elmo1, Dpysl3, Cfap61, Rasl12, Adra2a, Kirrel1, Or6c76b, Radil, Tmem200a, Jam3, Hspa12a, Bag2, Dok6, L3mbtl4,
Tnc, Slc15a5, Ankef1, Aplnr, Setd5, Sntg1, Reck, Ccdc80, Ly6g5c, Lgi2, H2bc14, Ppp1r8, Frmpd2, Cdh19, Ecm2, Zbtb3, Dkk2, Krt6a, Bnc2, Stac2, Sp1, Srgap3, Dusp7, Pmp22, Nr3c1,
Fbln1, Myom1, Pmepa1, Hhipl1, Lrrc17, Zmym2, Chrdl1, Krtap5-2, Cdh6, Kcnd2, Has2, Cep15, Ern2, Emx2, Chsy3, Rims4, Steap2, Pls3, Mrtfa, Tst, Prss35, Septin6, Zfp953, Anxa5, Pde1c,
Ptgfrn, Ch25h, Nova1, Hdc, Bhlhe22, Synpo2, Myoc, Capsl, Zscan26, Slc19a3, Arhgap42, B4galt2, Efemp1, Rere, Lepr, Pappa, Apod, Cercam, Csf1, Saraf, Etfbkmt, Cd70, Cdkl1, Cd34, C1rb,
Mbip, Robo1, Itsn1, Cnn3, Jazf1, Bst1, Runx1, Poglut3, Oplah, Pknox2, Fignl2, Thy1, Arid5b, Nipa2, Apol9b, Cngb1, Ppp4r1, Psmg1, Tnfaip6, Glt8d2, Tppp3, Grm7, Tgfb2, Plekhf1, Slc16a2,
Pmp2, Hopx, Osbpl1a, Fam180a, Rnf122, Eif4g3, Fkbp10, Ar, Slc15a3, Gem, Rorb, Slc2a13, Setbp1, Dctn5, Slc6a20b, Dnaaf5, Ppp2r5e, Chd9, Xpnpep2, Thoc5, Foxred2, Peak1, Slc16a1, Ano6, Map7d3,
Fam171b, Zeb1, Adgra2, Myh9, Krt6b, Cxcl14, Col16a1, Dcaf5, Cyp4f15, Nr2f1, Fgf2, Tnfsf13b, Ncam2, Man1c1, Sting1, Kdelr3, Ccl19, Gpx8, Gypa, Palb2, Dppa3, Rnf111, Pam, Cers5, Ogn,
Snrpd1, Fez1, Ap1s2, Hdac9, Zfpm2, Atp11c, Shox2, Enpep, Tfpi2, Trim5, Rspo3, Svep1, Plxdc2, Tnfrsf11b, Emilin1, Col15a1, Hormad2, Cntnap1, Sacs, Epb41l2, Serpinb3a, Unc13b, Casq2, Meox2, Cd44,
Arpp21, Marcks, Stk3, Egflam, Dock4, Limch1, Serpine2, Slc46a3, Ccl21c, Cxcl12, Tnfrsf21, Fam110b, Slit2, Sgtb, Msgn1, Lrp1, Pamr1, Arhgap17, Lama4, Ccl21a, Sirpa, Pik3cd, Ptk7, Timp1, Lpxn,
Osr1, Aebp1, Mpp7, Tinag, Tbc1d1, Col6a1, Myof, Mgp, Ssr1, Fpr-rs3, Sun2, Ces1c, S100a4, Tmem200c, Plod2, Or5b12b, Nubpl, Prcp, Fam120c, Septin7, Nkx2-1, Shank1, Ppp1r36, Kif18a, Cyp7b1,
Prdm16, Rarres1, Parp11, Heph, Ikzf4, Or7a42, Htra1, Medag, Rab36, Aspn, Dclk1, Smarce1, Adamtsl1, Lhfp, Ptgis, Krt10, Bicc1, Atf7ip, Nfe2l1, Hrh2, Dock7, Ppp6r2, Slitrk2, Dennd2b, Mrc2,
Col14a1, Slco1a1, Slc25a26, 1700102P08Rik, Sspn, Ank2, C1ra, Ace, Psmc3, Taf11, Plau, Cdc25b, Ryr2, Pdgfrb, Ces1g, Fyb1, Or5b12, Esr1, Fkbp7, Acsm1, Serbp1, Gna14, Plekhh3, Cfap263, Plpp3,
Pdgfrl, Klhl13, Pgm5, Gng12, Eda2r, Duoxa1, Pkmyt1, C1s1, Il23r, Mtap, Rbm17, Laptm4a, Gypc, Rrp1b, Itgad, Tmx1, Flnc, Galnt13, Pkdrej, Nrxn2, Cdh11, Cys1, Sod3, Cpne1, Spred2,
Tpt1, Cntnap3, Olfml1, Col1a2, Zfp213, Smarcc1, Pcdh18, Unc5d, Il11ra2, Hgf, Khdrbs3, Golim4, Hycc1, Rgl1, Clcf1, Snx9, Sfrp2, Milr1, Baiap2, Pomgnt2, Col12a1, Rbms1, Mcm3ap, 4930503L19Rik, Oaf,
Pdpn, Bag4, Plppr4, Ptgfr, Edil3, Abhd16b, Mmp2, Prrx2, Cp, Pgr, Ccnd3, Mcm6, Shroom2, Lims1, Fcgr3, Col8a2, Epsti1, Ltbp1, Gli2, Cpeb1, Dram1, Ttll12, Pdia3, Cdk14, Pcdhb19,
Cd109, Mdfi, Clec1a, Ccdc3, Ccl21d, Clmp, Lrrc15, Grip1, Pds5a, Lrrn4, Cald1, Slain2, Gxylt2, Pcdh17, Timp2, Vcan, Pcnx4, Snrpn, Tpbg, Gpc6, Ltbp2, Cpq, Rtn1, Fgl2, Kat7,
Ces1b, Glipr2, Gria3, Ces1h, Nrgn, Ssc5d, Plat, Defb34, Nav3, Ackr4, Phkg1, Thsd7a, Rab31, Ttll6, Cd209e, Sema3c, Vasn, Ednra, Trim75, Pde3a, Zfp521, Gpc3, Trps1, Marcksl1, Rnase9,
Ephb2, Btk, Ralgapa2, Etv1, Pcolce, Cyp4f14, Slc6a20a, Dio3, Bmx, Rbpj, Ccl21b, Arhgap33, Or7a40, Emp3, Rab4b, Nphp4, Aasdh, Serpinb3d, Mef2c, Cyp4f40, Sytl2, Grem1, Clec11a, Vim, Poglut2,
Mpdz, Nts, Prkg1, Ifi214, Gtf3c2, Uchl1, Shroom4, Procr, Ndufa9, Mfsd12, Dzip1, Abcc9, Capn6, Il11ra1, Pml, Igfbp4, Enpp4, Zng1, Mdga1, Nckipsd, Galnt12, Slc14a2, Rassf8, Fam117a, Esrp2,
Krt35, Sobp, C1s2, Ppargc1a, Cacnb4, Cep192, Serpinb3b, Scn3b, Ivd, Cry2, Cnot3, Dock1, Ssu2, Jam2, Fpr-rs6, Fndc3a, Irag1, Srp54c, Umad1, Trim8, Ppic, Mia, Vrk2, Axl, Fst,
Stxbp6, Trim12c, Zeb2, Notch3, Cdh13, Phf24, Mospd2, Ifitm3, Mib2, Plscr4, Klri2, Pdia5, Gspt2, Bdnf, Cthrc1, Aldh1l2, Insig2, Rfc3, Lpar1, Sumo1, Afap1, Kctd1, Pdlim5, Nup93, Apol10a,
Slco1b2, Pfdn4, Lrrn4cl, Dimt1, Fpr-rs7, Hpcal1, Dsg1a, Rcan2, Lmcd1, Prps2, Cfl2, Ntrk2, Pierce2, Ano3, Praf2, Map4k4, Ikbip, Ackr2, Khsrp, Mllt10, Pde1a, Apol11a, Smad3, Col5a1, Apol10b,
Mcc, Fcer2a, Comtd1, Sirpb1a, Sgcz, Sh3kbp1, Fkbp9, Rp1, Aip, Sfrp4, Galnt16, Tacr1, Kcnd3, Nav1, Pcdh11x, Ctsc, Socs7, Slc35b1, Fat4, Ecscr, Tnnt3, Eya2, Ccn5, Zg16, Card10,
Anxa4, Maea, Mga, Prnp, Clec2m, Emcn, Tll1, Psma8, Dact1, Smarca2, Bicd1, Zc3h13, Tm4sf1, Efs, C3, Fabp3, Bmerb1, P4ha3, Dennd4a, Cdc27, Gorab, Atp5f1b, Mmp11, Mecom, Kitl,
Col8a1, Mfap4, Igfbp7, Brf2, Enah, Lum, Gls, Fbxo11, Mid1, Pros1, Scara3, Arhgef25, Zfp457, H2-Eb2, Hoxc8, Ehmt2, Rcn3, Med15, Yap1, Clstn2, Marveld1, Nxph3, Lima1, Pdgfra, Csmd2,
Col6a3, Setd7, Fbxl7, Sec24d, Capn5, Abi3bp, Ces1d, Arsg, Ift52, Bend6, Cd209d, Vcam1, Tcf4, Plcb1, Nktr, Sparc, Pcsk5, Fbln2, Spen, Tcta, Tpst1, Tmem62, Trim30d, Zfp78, Calhm5,
Tcf7l1, Med14, Twist1, Ubr2, Ccr8, Mfap2, Moxd1, Rgs4, Nrn1, Flt3l, Zfp738, Nfib, Runx2, Ermap, Dnajc28, F10, Hnrnpr, Adamtsl3, Smarca1, Col5a2, Angpt2, Cgas, Cmtm3, Eef1akmt3, Dmrt3,
Zfp64, S100a3, Cyp4x1, Zfp652, Matn2, Vgll3, Lrfn5, Abca8b, Loxl1, Zfp423, Htr2a, Osbpl10, Myo1b, Hrh1, Cacna2d1, Pdlim3, Muc3a, Grm4, Spry1, Aoc2, Dbndd2, Nr2f2, Ebf1, Pde7b, Rnf182,
Zfhx4, Inhba, Tek, Ddr2, Prpf4b, Sel1l2, Tlk2, Rcn1, Ahdc1, Ccdc171, Pxk, Cpe, Rbbp8, Dnajc22, Epha5, Epdr1, Klrh1, Fgf10, Tgfbi, Srp54b, Kcne4, Slc43a3, Trdmt1, H2-Ab1, Lancl2,
Cryzl1, Syp, Plekha5, Ifitm2, Slc16a7, Elf5, Olfml2b, Fkbp14, Gpr176, Med18, Cgref1, Ythdc1, Ly96, Flrt2, Arhgap15, Cep170, Camta1, Msrb3, Itgbl1, Mobp, Sqor, Myo18b, Pxt1, Nid2, Angptl3,
Sfrp1, Eid1, Hmcn1, Bgn, Glipr1, Glis3, Khdrbs1, Fn1, Or11a4, Gjd2, Fas, Napg, Ebf2, Sncaip, Krtap1-5, Defb22, Rerg, Tab1, Zfp36l1, Ehbp1l1, Or7a38, Adamts12, Fndc1, Cd209c, Klre1,
Elk3, Pi16, Rbm24, Atxn7, Srp54a, Ergic3, Cap2, Trpv2, Gask1b, Boc, Ube2e2, Fstl1, U2af1, Rfx8, Cd248, Fcgr2b, Kdm1b, Etl4, Eya4, Slc26a10, Cstf2t, Wdfy4, Setd4, Gli3, Satb2,
Pip4k2a, Sned1, Stac, Mkx, Cped1, Msi2, Dsg1c, Gfod1, Itga11, Vstm4, Hyal3, Trim30c, Pdpk1, Ctdspl2, Il17rd, Rab3il1, Tshz3, Luc7l, Tgfb3, Tnfaip8l3, Map1a, Ccpg1, Zfp595, Podnl1, Camta2,
D130043K22Rik, Golga4, Ror1, Tnfaip8, Ctsk, Or6c76, Igdcc4, Crppa, Lix1l, Pdcd7, Or4a47, Rhoq, Zhx3, Mbtps2, Klri1, Tnxb, Myoz2, Cenpc1, Tbx18, Hcfc2, Mcub, Rab23, Wwtr1, Klk10, Samsn1,
Pafah1b1, Cdh8, Mctp1, Il17d, Mns1, Denr, Fpr-rs4, Foxc2, Pcdhb15, Anks1, Col1a1, Rsl24d1, Nup98, Eeig2, Or6c3, Tmem119, C7, Igfbp3, Sox5, Slit3, Ogdh, Six1, Adam12, Mpzl1, Slco1a6,
Nod1, Fap, Pde12, Muc16, Trim38, Fam20a, mt-Nd6, Dok5, Ptger3, Apol11b, B4galnt1, Tfpi, Steap1, Sulf1, Aqp1, Ogdhl, Tmem47, Dpysl2, Wipf1, Colec12, Cybrd1, Vegfc, Col3a1, Cnrip1, Gpnmb,
Plekha4, Nbas, Alkbh5, Ifi213, Asic1, Or8s16, Dlgap4, Prokr2, Hspb8, Tdrd3, Slc35g2, Jak1, Angptl2, Arhgef2, Inpp4b, Sntb2, Slco1a4, Ly6e, Kifap3, Rhoj, Cd209b, Pcdhgc3, Ptges, Prickle1, Msh2,
Phldb2, Pla2g4a, Ddit4l, Ifitm1, Lgals1, Atp8b4, Lcp1, Dab2, Gucy1b1, Masp1, Dcn, Slc9a9, Serpinb3c, Mmp14, Sec22c, Defb15, Rpp21, Cyp1b1, Hapln3, Sirpb1b, Ctif, Zmpste24, Ecm1, Trim30a, Dio2,
Ackr1, Dmtn, Dsg1b, Slc22a3, Msc, Or7a36
